embryonal rhabdomyosarcoma
Homo sapiens, Alliance of Genome Resources disease annotations

A rhabdomyosarcoma wherein the mesenchymally-derived malignant cells resemble the primitive developing skeletal muscle of the embryo; it occurs most often in the head and neck area or in the genital or urinary organs.

Identifier: DOID:3246
Parent terms: is a rhabdomyosarcoma; is a embryonal carcinoma
Evidence codes: IAGP association of genotype and phenotype

Associated genes (2):
- SLC67A1 (solute carrier family 67 member 1): implicated, IAGP
- DICER1 (dicer 1, ribonuclease III): implicated, IAGP
